# GOBP_SEROTONIN_SECRETION

Organism: Homo sapiens
Source: MSigDB 2026.2.Hs, GO biological process

serotonin secretion

Members (7):
- LILRB1 (leukocyte immunoglobulin like receptor B1)
- FCER1G (Fc epsilon receptor Ig)
- SLC6A4 (solute carrier family 6 member 4)
- HTR1B (5-hydroxytryptamine receptor 1B)
- SYK (spleen associated tyrosine kinase)
- HTR1A (5-hydroxytryptamine receptor 1A)
- SLC18A2 (solute carrier family 18 member A2)

Exact source: GO:0001820
